# protein kinase C binding

Organism: Schizosaccharomyces pombe
Source: Gene Ontology annotations
Aspect: molecular function
Evidence codes: IBA biological aspect of ancestor

Binding to protein kinase C.

Genes annotated directly (1):
- cpc2 (40S ribosomal protein RACK1): enables, IBA

Identifier: GO:0005080
Synonyms: PKC alpha binding; PKC binding; PKC delta binding; PKC eta binding
Parent terms: is a protein kinase binding
